Organism: Caenorhabditis elegans
Source: WormEnrichr library Coexpression Predicted GO Biological Process 2018
Set type: genes predicted for the term from their co-expression with genes already linked to it

Genes (156):
sad-1, blmp-1, unc-43, egl-8, mca-2, zfh-2, jmjd-3.1, acy-1, nlg-1, pac-1, gpcp-1, abts-3, unc-70, shn-1, fut-8, klc-2, ZC190.4, egl-15, syd-1, unc-73, jph-1, unc-9, aat-5, dyc-1, deb-1,
snf-11, sem-4, gbb-1, cdk-14, twk-18, dlk-1, saeg-1, egl-30, pat-12, mlk-1, ipp-5, ccb-1, cca-1, kcc-2, ncr-1, lin-2, unc-83, kin-1, atgp-1, unc-36, ptl-1, rrc-1, catp-1, egl-10, gid-2,
zag-1, bicd-1, hif-1, ftt-2, unc-13, plx-2, mrp-1, slo-1, dys-1, unc-49, nhx-5, iff-2, hda-4, svh-5, egl-44, tpa-1, plc-1, F43B10.1, tag-343, unc-41, kin-36, svh-2, ceh-18, unc-68, sup-37,
che-3, pry-1, acy-3, sma-9, ldb-1, clip-1, F21D12.3, gsa-1, kin-2, uig-1, ccch-1, mab-31, feh-1, lat-2, sek-1, frm-3, camt-1, eff-1, unc-44, syx-2, che-12, vhp-1, unc-53, bar-1, zip-2,
lin-14, unc-2, aex-3, twk-8, soc-2, asd-2, egl-13, set-30, kin-29, cpna-5, pat-2, unc-14, exc-5, lin-18, clp-4, tax-6, rei-2, ist-1, apl-1, egl-19, ptp-3, gar-3, unc-112, pde-4, lgc-39,
unc-80, rpl-11.2, lin-59, F54D1.6, kgb-1, unc-96, unc-64, mef-2, dep-1, unc-18, toca-1, exc-7, sup-12, ras-1, tmc-1, unc-103, gpb-1, dyn-1, lin-1, eps-8, unc-10, rfip-1, hlb-1, hlh-30, nhr-3,
tom-1, fos-1, kin-20, ptb-1, bug-1, unc-82

Set: axon regeneration (GO:0031103)
